# urate catabolic process

Organism: Bos taurus
Source: Gene Ontology annotations
Aspect: biological process
Evidence codes: IBA biological aspect of ancestor; IEA electronic annotation

The chemical reactions and pathways resulting in the breakdown of urate, the anion of uric acid, 2,6,8-trioxypurine.

Genes annotated directly (2):
- URAD (ureidoimidazoline (2-oxo-4-hydroxy-4-carboxy-5-) decarboxylase): involved in, IEA
- UOX (urate oxidase): involved in, IEA; IBA

Identifier: GO:0019628
Synonyms: urate breakdown; urate catabolism; urate degradation; uric acid catabolic process
Parent terms: is a small molecule catabolic process; is a urate metabolic process; is a purine-containing compound catabolic process
